Transcription factor: ZNF468 (zinc finger protein 468)
Species: Homo sapiens
Database: ChEA3 tissue library, urinary
Content: genes co-expressed with the factor in samples of this tissue

Co-expressed genes (300):
ZNF28, ZNF816, ZNF525, ZNF600, ZNF702P, ZNF845, ZNF813, CDH1, CTD-2331H12.8, ZNF808, ZNF41, CTD-2331H12.5, ZDHHC20, USP3, ATP2C2, IQANK1, ZNF761, ZNF701, RAB27B, ZNF816-ZNF321P, ZNF564, RCAN3, MPZL2, MTERF1, SLC38A2,
ZNF137P, STX6, ZNF699, ZNF415, ATOSA, TAB3, IRAG2, ZNF436, TMOD3, ZNF823, GCOM1, LNX2, AHR, ENTPD3, TC2N, SGPL1, TAOK1, AC006116.20, ARK2N, VIPR1, GUCY2C, ZNF321P, ZNF211, EIF2AK3, B4GALT4,
ZNF611, BLCAP, ZNF518A, ZNF613, ICA1, LYPLA1, LRRC1, NIPAL1, RP11-255H23.2, KCTD21, SERINC5, TULP4, CSNK1G1, MAL2, PARP4, LRRC37A16P, SPDYE5, GCNT4, KIF28P, ITPRIPL2, ZNF443, ZNF880, RP11-618P13.1, ZNF304, ZNF217,
ADAD2, RHBDL2, ADAT1, NBPF1, IQCH, MOB1A, ADAM20, TMEM260, ZNF561, SLC38A1, TTC6, RP11-507K12.1, ZNF799, ARAP2, ATP8B1, TMEM87A, ZNF440, LONP2, SPDYE1, ZBTB1, NPAS2, PGGT1B, LIMD1, GAN, RP11-496H1.1,
TBX3, CTB-20D2.1, VSIG10, CSNK1A1, SMURF1, TBC1D2B, MEAK7, HCAR3, RP5-1021I20.4, RP11-96C23.11, STXBP5, ZNF252P, ZNF846, ADAM10, ARFGEF3, SLC7A4, ESRP1, B3GNT3, AC002429.5, NBPF3, ZNF626, TANC2, IL20RA, LINC00431, FDPSP7,
BNIP2, RP11-705C15.2, ARFGEF2, ZNF442, ZNF254, OR2C3, NCOA3, PEX13, POLR1HASP, PPARG, STARD5, RP11-184J23.2, BMS1P3, CROT, ZNF805, RP11-15H20.8, UHRF2P1, ZNF528, POF1B, OXR1, LYPD6B, CTC-527H23.1, SETMAR, NIPAL2, ZNF737,
RP11-43F13.1, HSD17B2, ZNF417, VDAC1P8, FOXA1, CTD-3116E22.6, EMP2, CMTM6, RALGAPB, FBXL13, MFAP3, HMGN2P35, RP11-515E23.1, FAM91A1, ZNF790, ZNF708, TMEM87B, ZNF160, BTBD3, ZNF836, TMEM238L, ZNF614, PTK6, CCSER1, TMEM144,
LRRC8B, RP11-381O7.3, CHMP4C, GRHL2, KLF5, ZNF107, RP11-252A24.2, CYP4F29P, SH3TC2, EIF4BP5, C3orf38, TMC7, TPM3P9, OVOL1, ZNF433, TIRAP, SDR42E1, MGAT1, CTTNBP2NL, FBXW8, GRAMD2B, EVX1, GOLM2, USP31, RAB22A,
ZNF718, ZNF140, SPTSSB, AC007875.2, MCPH1, AC012501.3, AGR2, SPPL2A, GJB4, STN1, DHRS2, GHRL, TMEM45B, INSL6, ZNF267, ZNF320, DENND2D, IPO5P1, CERS6, ZNF91, ZNF587B, SACK1B, WSB2, ZNF552, IL9R,
PFN1P2, RP1-283E3.4, ZFP90, SIDT1, OR5E1P, NUTM2B, IRF6, ZNF550, CC2D2B, MROH1, SYT16, GS1-114I9.3, ADAM20P1, MLYCD, BMS1P2, TMEM62, SEMA5A, DTX4, USP6NL, CYP4F12, KRT87P, MAP4K5, KLF3, GANC, RAB40A,
ZNF337, EHF, TAF1, TMEM154, TAS2R12P, PALB2, RP11-697N18.3, FAM231D, SUGT1P3, RP11-708J19.3, RHOU, TNFSF15, VSIG2, RP11-488L18.4, PGAM1P5, GPD2, MYCL, ZNF154, DGAT2, ST3GAL5, SPDYE3, FXYD3, PARGP1, ITCH, LGALS8,
ALG10, AF011889.5, CTD-2666L21.2, TP63, SIAH1, FAM13A, PLA2G2F, ADGRF4, RP11-113D6.10, RAET1G, LCOR, FAM110C, TNFRSF21, ERVV-1, PDXDC1, IKZF2, SUGT1, RP5-1059H15.1, IFNWP19, PGCKA1, LRRC37A6P, CYP4F23P, HAPSTR1, CD46, CXADR
